GO term: cytokine binding
Species: Macaca mulatta
Database: Gene Ontology annotations
Description: Binding to a cytokine, any of a group of proteins that function to control the survival, growth and differentiation of tissues and cells, and which have autocrine and paracrine activity.
Identifier: GO:0019955
Parent terms: is a protein binding
Child terms with annotated genes: interleukin-33 binding (1); chemokine binding (30); interferon binding (2); interleukin-1 binding (5); interleukin-11 binding (1); interleukin-12 binding (2); interleukin-17 binding (1); interleukin-2 binding (3); interleukin-6 binding (2); interleukin-9 binding (1); macrophage migration inhibitory factor binding (2); BMP binding (19); interleukin-18 binding (2); interleukin-16 binding (1); interleukin-20 binding (3); interleukin-22 binding (1); interleukin-23 binding (2); tumor necrosis factor binding (6); transforming growth factor beta binding (19); granulocyte colony-stimulating factor binding (1); ciliary neurotrophic factor binding (1)
Aspect: molecular function
Evidence codes: IBA biological aspect of ancestor; IEA electronic annotation

Genes annotated directly (5):
- IL31RA (interleukin 31 receptor A): enables, IBA; IEA
- TNFRSF11A (TNF receptor superfamily member 11a): enables, IBA; IEA
- CNTFR (ciliary neurotrophic factor receptor): enables, IEA; IBA
- CRLF1 (cytokine receptor like factor 1): enables, IBA; IEA
- CD74 (CD74 molecule): contributes to, IEA | enables, IEA

Genes annotated directly: enables, IBA (18):
IL13RA1, IL6R, IL12RB1, IL6ST, IL5RA, IL13RA2, IL12RB2, CSF3R, OSMR, LIFR, LEPR, IL23R, SDK2, PRLR, IL2RG, IL3RA, GHR, LOC106995742

Genes annotated directly: enables, IEA (15):
TNFRSF14, IFNGR1, PARK7, IL17F, FZD4, CXCR4, IFNAR2, IFNAR1, KIT, ADAM17, BGN, KDR, CSF1R, ELANE, CCR2

Further genes annotated to more specific terms (89):
- IL9R (interleukin 9 receptor)
- ACKR1 (atypical chemokine receptor 1)
- TRIM16 (tripartite motif containing 16)
- LTBP3 (latent transforming growth factor beta binding protein 3)
- CHRD (chordin)
- ENG (endoglin)
- LTBP4 (latent transforming growth factor beta binding protein 4)
- IL1R2 (interleukin 1 receptor type 2)
- CER1 (cerberus 1, DAN family BMP antagonist)
- CXCR2 (C-X-C motif chemokine receptor 2)
- ACKR2 (atypical chemokine receptor 2)
- TMC8 (transmembrane channel like 8)
- PDPN (podoplanin)
- CCR4 (C-C motif chemokine receptor 4)
- TGFBR2 (transforming growth factor beta receptor 2)
- ACVRL1 (activin A receptor like type 1)
- GDF5 (growth differentiation factor 5)
- TGFB3 (transforming growth factor beta 3)
- TRAF2 (TNF receptor associated factor 2)
- IL2RA (interleukin 2 receptor subunit alpha)
- TWSG1 (twisted gastrulation BMP signaling modulator 1)
- HYAL2 (hyaluronidase 2)
- KLHL20 (kelch like family member 20)
- HJV (hemojuvelin BMP co-receptor)
- HAX1 (HCLS1 associated protein X-1)
- TNFRSF1B (TNF receptor superfamily member 1B)
- LTBP1 (latent transforming growth factor beta binding protein 1)
- CXCR6 (C-X-C motif chemokine receptor 6)
- ACKR5 (atypical chemokine receptor 5)
- VASN (vasorin)
- CCR1 (C-C motif chemokine receptor 1)
- ACVR1 (activin A receptor type 1)
- CCR3 (C-C motif chemokine receptor 3)
- CCR6 (C-C motif chemokine receptor 6)
- SOST (sclerostin)
- UCMA (upper zone of growth plate and cartilage matrix associated)
- CCR8 (C-C motif chemokine receptor 8)
- CHRDL1 (chordin like 1)
- BMPR1B (bone morphogenetic protein receptor type 1B)
- CXCR5 (C-X-C motif chemokine receptor 5)
- CCRL2 (C-C motif chemokine receptor like 2)
- ITGB3 (integrin subunit beta 3)
- ACKR3 (atypical chemokine receptor 3)
- CX3CR1 (C-X3-C motif chemokine receptor 1)
- CCR5 (C-C motif chemokine receptor 5)
- CXCR3 (C-X-C motif chemokine receptor 3)
- IL33R (interleukin 33 receptor)
- TGFBR3L (transforming growth factor beta receptor 3 like)
- ACKR4 (atypical chemokine receptor 4)
- WFIKKN2 (WAP, follistatin/kazal, immunoglobulin, kunitz and netrin domain containing 2)
- NRROS (negative regulator of reactive oxygen species)
- IL20RB (interleukin 20 receptor subunit beta)
- IL12A (interleukin 12A)
- COPS5 (COP9 signalosome subunit 5)
- BMPR1A (bone morphogenetic protein receptor type 1A)
- TGFBR3 (transforming growth factor beta receptor 3)
- IL18BP (interleukin 18 binding protein)
- XCR1 (X-C motif chemokine receptor 1)
- LRRC32 (leucine rich repeat containing 32)
- IL1RN (interleukin 1 receptor antagonist)
- CCR9 (C-C motif chemokine receptor 9)
- COMP (cartilage oligomeric matrix protein)
- CHRDL2 (chordin like 2)
- IL22RA1 (interleukin 22 receptor subunit alpha 1)
- CCR7 (C-C motif chemokine receptor 7)
- MMP8 (matrix metallopeptidase 8)
- TGFBR1 (transforming growth factor beta receptor 1)
- GREM2 (gremlin 2, DAN family BMP antagonist)
- CD4 (CD4 molecule)
- GREM1 (gremlin 1, DAN family BMP antagonist)
- SCUBE3 (signal peptide, CUB domain and EGF like domain containing 3)
- ZFP36 (ZFP36 ring finger protein)
- SOSTDC1 (sclerostin domain containing 1)
- CCR10 (C-C motif chemokine receptor 10)
- IL18R1 (interleukin 18 receptor 1)
- WFIKKN1 (WAP, follistatin/kazal, immunoglobulin, kunitz and netrin domain containing 1)
- ITGB1 (integrin subunit beta 1)
- IL20RA (interleukin 20 receptor subunit alpha)
- IL12B (interleukin 12B)
- NBL1 (NBL1, DAN family BMP antagonist)
- ITGA4 (integrin subunit alpha 4)
- IL22RA2 (interleukin 22 receptor subunit alpha 2)
- NLRP7 (NLR family pyrin domain containing 7)
- BMPR2 (bone morphogenetic protein receptor type 2)
- TSKU (tsukushi, small leucine rich proteoglycan)
- IL2RB (interleukin 2 receptor subunit beta)
- CXCR1 (C-X-C motif chemokine receptor 1)
- ITGAV (integrin subunit alpha V)
- TNFRSF1A (TNF receptor superfamily member 1A)
